Organism: Bos taurus
Source: Gene Ontology annotations
Aspect: biological process
Evidence codes: IBA biological aspect of ancestor; IEA electronic annotation; ISS sequence or structural similarity

Genes annotated directly (5):
- DPM1 (dolichyl-phosphate mannosyltransferase subunit 1, catalytic): involved in, IEA; ISS
- CRPPA (CDP-L-ribitol pyrophosphorylase A): involved in, ISS; IBA
- RXYLT1 (ribitol xylosyltransferase 1): involved in, IEA; IBA
- B4GAT1 (beta-1,4-glucuronyltransferase 1): involved in, ISS; IBA; IEA
- POMGNT2: involved in, ISS; IBA

Genes annotated directly: involved in, IEA (6):
FKTN, POMT1, TMEM260, TMTC1, TMTC2, TMTC4

Genes annotated directly: involved in, IBA; IEA (5):
- FKRP (fukutin related protein)
- LARGE1 (LARGE xylosyl- and glucuronyltransferase 1)
- LARGE2 (LARGE xylosyl- and glucuronyltransferase 2)
- POMT2 (protein O-mannosyltransferase 2)
- TMTC3 (transmembrane O-mannosyltransferase targeting cadherins 3)

GO term: protein O-linked glycosylation via mannose
A glycoprotein biosynthetic process starting with the covalent linkage of a mannose via an alpha-glycosidic bond to the oxygen atom of a serine or threonine side chain in a protein, which can be further elongated with the sequential addition of sugar units resulting in the formation of a protein O-linked glycan.
Identifier: GO:0035269
Synonyms: protein amino acid O-linked mannosylation
Parent terms: is a protein O-linked glycosylation
